# TUBGCP3

Organism: Homo sapiens
Source: Harmonizome dataset Pathway Commons Protein-Protein Interactions
Set type: interacting protein
Association: protein-protein associations from low-throughput or high-throughput protein-protein interaction data
Measurement: association by data aggregation

tubulin, gamma complex associated protein 3.  (NCBI Entrez Gene Database, 10426)

Genes (815):
ABCF1, ABCF3, ACIN1, ACSL4, ACTB, ACTL6A, ACTR1A, ACTR2, ADNP, AFG2A, AFG2B, AHNAK, AIFM1, AKAP12, AKAP8, AKAP9, ANAPC1, ANAPC2, ANAPC7, ANKRD40, ANLN, ANXA11, ANXA5, ANXA7, AP1B1,
AP3B1, APBB1IP, APC, API5, AQR, ARAP1, ARCN1, ARF4, ARF5, ARFGEF2, ARFIP1, ARGLU1, ARHGEF1, ARHGEF2, ARID1A, ARIH1, ATM, ATR, ATRX, AURKA, AURKB, BABAM1, BAZ1A, BCAS2, BCL7C,
BCLAF1, BID, BLM, BORA, BRD2, BRD4, BRD7, BRD8, BRIX1, BTAF1, BTRC, BUB1, BUB1B, BUB3, BZW1, BZW2, CAND1, CAPG, CAPNS1, CAPZA1, CARD10, CCNB1, CCNT1, CCT2, CCT3,
CCT4, CCT5, CCT6A, CCT7, CCT8, CDC16, CDC20, CDC23, CDC25A, CDC25B, CDC27, CDC34, CDC5L, CDC73, CDK1, CDK12, CDK17, CDK3, CDK5RAP2, CDK9, CDKN2A, CDKN2AIP, CEP170, CEP55, CHD1L,
CHD3, CHD4, CHD7, CHD8, CHEK1, CHERP, CKAP5, CLASP1, CLINT1, CLP1, CLPX, CNOT1, CNOT10, CNOT12, CNOT3, COPA, COPB1, COPB2, COPG1, COPG2, COPS3, COPS4, COPS5, COPS6, CPNE3,
CPNE7, CPSF1, CPSF2, CPSF3, CPSF4, CPSF7, CSE1L, CSK, CSTF3, CTNNA1, CTNND1, CTPS1, CTTN, CUL1, CWC15, DCAF8, DCTN1, DCTN2, DDB1, DDX1, DDX17, DDX19A, DDX19B, DDX21, DDX23,
DDX39A, DDX39B, DDX3X, DDX41, DDX42, DDX46, DDX47, DDX5, DDX6, DEPDC7, DHX15, DHX8, DHX9, DIAPH1, DIAPH3, DIDO1, DMAP1, DNAJA1, DNAJB6, DNAJC13, DNM1L, DNM2, DOCK1, DOCK2, DOCK5,
DOCK7, DOCK8, DPF2, DRG1, DSP, DTYMK, DYNC1H1, DYNC1I2, DYNC1LI1, DYNC1LI2, E2F1, EBNA1BP2, ECT2, EDC4, EEF1A1, EEFSEC, EFTUD2, EHD1, EHD4, EHMT1, EIF2B4, EIF2D, EIF2S1, EIF2S2, EIF2S3,
EIF3B, EIF3E, EIF3G, EIF3H, EIF3I, EIF3L, EIF4A1, EIF4A2, EIF4A3, EIF4E2, EIF4G2, EIF5B, ELAVL1, ELF2, ELP1, ENAH, EPB41L3, EPPK1, EPS8L2, ERAL1, ERCC1, ERCC6L, ESS2, ETF1, ETV6,
EWSR1, EXOC1, EXOC2, EXOC3, EXOC4, EXOC5, EXOC7, EXOSC10, EXOSC6, FABP5, FAF1, FANCD2, FANCI, FASN, FBXW11, FEN1, FERMT1, FHOD1, FIP1L1, FUBP1, FUS, FYTTD1, G3BP2, GAPDH, GATAD2A,
GATAD2B, GCN1, GEMIN4, GEMIN6, GIGYF2, GMPS, GNA14, GNAS, GNB3, GOLGB1, GPRASP2, GPS2, GSDME, GSPT1, GTF2I, GTF3C1, GTF3C2, GTF3C3, GTF3C4, GTF3C5, GTPBP1, GTPBP4, GULP1, HAUS7, HAX1,
HBS1L, HDAC1, HDAC2, HDLBP, HECTD1, HECW2, HELLS, HIC2, HIP1R, HIRA, HIVEP1, HIVEP2, HLTF, HNRNPA0, HNRNPA1, HNRNPA2B1, HNRNPA3, HNRNPAB, HNRNPC, HNRNPD, HNRNPF, HNRNPH1, HNRNPK, HNRNPM, HNRNPR,
HNRNPU, HSP90AA1, HSP90AB1, HSP90B1, HSPA12A, HSPA1B, HSPA5, HSPA6, HSPA8, HSPB1, HSPD1, HTATSF1, HUWE1, IGF2BP1, IGF2BP3, IK, ILF2, ILF3, ILK, IMMT, INTS1, INTS12, INTS13, INTS3, INTS6,
INTS8, IPO5, IPO7, IPO9, IQGAP1, IRS4, ITPK1, KANSL1, KDM1A, KEAP1, KHDRBS1, KIF11, KIF21A, KIF27, KIF2C, KIF4A, KIFBP, KLC2, KMT2D, KNL1, KPNA1, KPNA2, KPNB1, KRT79, KTI12,
LAS1L, LDLRAP1, LENG9, LGALS3BP, LIMS1, LMNA, LMO7, LRRC1, LRRC40, LRRC47, LRWD1, LUC7L2, LY6G5B, MACF1, MAD1L1, MAGED2, MAGEE2, MAP2K2, MAP2K3, MAP2K4, MAP2K7, MAP7, MARCKS, MARK2, MATR3,
MBD3, MDN1, MED12, MED12L, MED16, MED4, MELK, METTL13, MISP, MLH1, MLKL, MORF4L1, MORF4L2, MPP2, MRE11, MRPS14, MRPS18B, MRPS2, MRPS21, MRPS23, MRPS25, MRPS28, MRPS7, MSH2, MSH6,
MTA2, MTA3, MTMR1, MTREX, MVP, MYBBP1A, MYH9, MYO10, MYO15B, MZT1, MZT2A, MZT2B, NACC1, NAT10, NBN, NCAPD2, NCAPG, NCAPH, NCOR1, NCOR2, NDC80, NEDD1, NELFB, NELFCD, NEXN,
NF1, NFIC, NFKB2, NIBAN2, NIPBL, NME7, NOLC1, NONO, NPM1, NR2C2, NR2F2, NR2F6, NRDC, NRG1, NSF, NSUN2, NSUN5, NUCLEOLIN, NUDC, NUDT21, NUF2, NUP107, NUP153, NUP155, NUP37,
NUP93, OGT, OLA1, ONECUT1, ORC2, ORC3, OXSR1, PABPC1, PABPN1, PAK1, PAK4, PARP1, PARP4, PARVA, PARVB, PAXIP1, PBRM1, PCBP1, PCBP2, PCF11, PCID2, PCNT, PDCD4, PDCD6IP, PDLIM7,
PELO, PELP1, PFKM, PFKP, PHGDH, PICALM, PIK3R4, PKN2, PKP3, PLEC, PLK1, PLRG1, PNN, POGZ, POLD1, POLE, POLR1C, POLR2A, POLR2E, POLR3D, POLR3E, PPFIA1, PPIL1, PPM1D, PPP1CA,
PPP2R1A, PPP2R1B, PPP3CB, PRCC, PRICKLE3, PRKACA, PRKAG1, PRKDC, PRP4K, PRPF19, PRPF3, PRPF40A, PRPF6, PRPF8, PRRC2A, PSMA1, PSMC1, PSMC2, PSMC3, PSMC4, PSMC5, PSMC6, PSMD1, PSMD11, PSMD12,
PSMD13, PSMD2, PSMD3, PSME3, PSTPIP2, PTBP1, PTBP2, PTBP3, PUF60, PUM1, PUM2, PURA, PWP1, RACGAP1, RAD18, RAD21, RAD50, RAE1, RALY, RANBP2, RANGAP1, RAVER1, RBBP4, RBBP5, RBBP7,
RBM10, RBM14, RBM15, RBM17, RBM39, RBM4, RBM45, RBM7, RBMX, RCN2, RCOR1, RFC2, RFC3, RFC4, RFC5, RFX1, RFX5, RIF1, RING1, RIOK1, RNF130, RNF17, RNF2, RNF32-DT, ROCK2,
RPL10, RPL11, RPL12, RPL13, RPL19, RPL22, RPL23, RPL23A, RPL24, RPL26, RPL3, RPL31, RPL36, RPL37A, RPL4, RPL7A, RPL8, RPLP0, RPS10, RPS13, RPS14, RPS15, RPS17, RPS18, RPS19,
RPS2, RPS25, RPS27, RPS3, RPS4X, RPS6, RPS6KA4, RPS6KB2, RPS7, RPS8, RPS9, RTCB, RUVBL1, RUVBL2, RXRB, S100A8, SART1, SCAF8, SCO2, SCRIB, SCYL2, SDE2, SEC23A, SEC23B, SEC24C,
SEC31B, SEC61G, SEH1L, SENP3, SEPTIN7, SEPTIN9, SERPINB4, SETX, SF3A1, SF3A2, SF3A3, SF3B1, SF3B2, SF3B3, SF3B4, SFI1, SFPQ, SH3KBP1, SHC1, SHOC2, SHROOM3, SIN3A, SKP1, SMARCA2, SMARCA5,
SMARCAD1, SMARCB1, SMARCC1, SMARCC2, SMARCD1, SMARCE1, SMC1A, SMC2, SMC3, SMC4, SMCHD1, SMN2, SNAPC4, SND1, SNRNP200, SNRNP40, SNRNP70, SNRPA, SNRPA1, SNRPB2, SNRPD1, SNRPD3, SNRPE, SNUPN, SNW1,
SNX12, SNX2, SPEN, SPTAN1, SPTBN1, SQSTM1, SREK1, SRP19, SRP54, SRP68, SRP72, SRRM1, SRRM2, SRSF1, SRSF11, SRSF2, SRSF3, SRSF4, SRSF5, SRSF6, SRSF7, SSUH2, STAB1, STAG1, STAG2,
STAT3, STK24, SUGT1, SUMO1, SUN2, SUPT16H, SUPT6H, SUPV3L1, SYMPK, SYNCRIP, TAF12, TAF15, TAF5L, TAF9, TANC2, TAOK1, TARDBP, TBL1XR1, TCP1, TFAP4, THAP1, THOC1, THOC2, THRAP3, TIAL1,
TLN1, TLN2, TMOD3, TMPO, TNFAIP2, TNPO1, TOX4, TPR, TPX2, TRAP1, TRIM21, TRIM28, TRIP12, TRIP13, TRMT1L, TRRAP, TRUB1, TSG101, TTK, TUBA1A, TUBA1C, TUBA3E, TUBA4A, TUBB, TUBB1,
TUBB3, TUBB4B, TUBG1, TUBG2, TUBGCP2, TUBGCP4, TUBGCP5, TUBGCP6, TUFM, TWF1, U2AF1, U2AF2, U2SURP, UBA5, UBC, UBE2M, UBE2N, UBE2Q1, UBE2S, UBL4A, UBN1, UBR4, UBR5, UCHL5, UGGT1,
UMPS, UNC45A, UPF1, UPF2, USO1, USP10, USP24, USP37, USP39, USP47, USP48, VASP, VIM, VPS33A, VPS33B, VPS36, VPS51, VRK1, WAPL, WDR18, WDR33, WDR5, WIZ, WRNIP1, XPO5,
XPO6, XRCC6, XRN2, YBX3, YEATS4, YLPM1, YTHDC2, YWHAE, YWHAQ, YY1, ZBTB7C, ZC3HC1, ZNF326, ZNF638, ZRANB1

Link: http://www.ncbi.nlm.nih.gov/gene/10426
